# RP11-268G12.3

Organism: Homo sapiens
Source: miEAA, NPInter mature

microRNAs (1):
- hsa-miR-106a-3p
